Gene set: extreme
Species: Homo sapiens
Database: Harmonizome dataset GeneRIF Biological Term Annotations
Set type: biological term
Association: gene-biological term associations from literature-supported statements describing functions of genes
Measurement: association by literature curation

Genes (116):
- ACE (angiotensin I converting enzyme)
- ACKR1 (atypical chemokine receptor 1 (Duffy blood group))
- ADIPOQ (adiponectin, C1Q and collagen domain containing)
- ADIPOR1 (adiponectin receptor 1)
- ADIPOR2 (adiponectin receptor 2)
- AGTR1 (angiotensin II receptor type 1)
- ALX1 (ALX homeobox 1)
- AMH (anti-Mullerian hormone)
- APLP1 (amyloid beta precursor like protein 1)
- APLP2 (amyloid beta precursor like protein 2)
- APOA1 (apolipoprotein A1)
- APOA5 (apolipoprotein A5)
- APOE (apolipoprotein E)
- ATM (ATM serine/threonine kinase)
- BCR (BCR activator of RhoGEF and GTPase)
- BNC2 (basonuclin zinc finger protein 2)
- BNIP3 (BCL2 interacting protein 3)
- BRCA2 (BRCA2 DNA repair associated)
- CCK (cholecystokinin)
- CCL8 (C-C motif chemokine ligand 8)
- CCR5 (C-C motif chemokine receptor 5)
- CDKN1B (cyclin dependent kinase inhibitor 1B)
- CHI3L1 (chitinase 3 like 1)
- CNR1 (cannabinoid receptor 1)
- CPT1B (carnitine palmitoyltransferase 1B)
- CREB3L3 (cAMP responsive element binding protein 3 like 3)
- CUL1 (cullin 1)
- CYP11B2 (cytochrome P450 family 11 subfamily B member 2)
- CYP2B6 (cytochrome P450 family 2 subfamily B member 6)
- CYP2C9 (cytochrome P450 family 2 subfamily C member 9)
- CYP2D6 (cytochrome P450 family 2 subfamily D member 6 (gene/pseudogene))
- DCTN4 (dynactin subunit 4)
- DLK1 (delta like non-canonical Notch ligand 1)
- DNM1L (dynamin 1L)
- EIF2AK3 (eukaryotic translation initiation factor 2 alpha kinase 3)
- ESR1 (estrogen receptor 1)
- FAAH (fatty acid amide hydrolase)
- FANCD2 (FA complementation group D2)
- FANCE (FA complementation group E)
- FGF10 (fibroblast growth factor 10)
- FTO (FTO alpha-ketoglutarate dependent dioxygenase)
- GBF1 (golgi brefeldin A resistant guanine nucleotide exchange factor 1)
- GCK (glucokinase)
- GRM1 (glutamate metabotropic receptor 1)
- HLA-B (major histocompatibility complex, class I, B)
- IGF1 (insulin like growth factor 1)
- IL6 (interleukin 6)
- INS (insulin)
- INTS11 (integrator complex subunit 11)
- INTS9 (integrator complex subunit 9)
- KCNJ1 (potassium inwardly rectifying channel subfamily J member 1)
- KCNMA1 (potassium calcium-activated channel subfamily M alpha 1)
- KCNQ1 (potassium voltage-gated channel subfamily Q member 1)
- KLK3 (kallikrein related peptidase 3)
- LEP (leptin)
- LEPR (leptin receptor)
- LIG4 (DNA ligase 4)
- LMNA (lamin A/C)
- LPA (lipoprotein(a))
- LPL (lipoprotein lipase)
- LRRK2 (leucine rich repeat kinase 2)
- MAPT (microtubule associated protein tau)
- MC4R (melanocortin 4 receptor)
- MDM2 (MDM2 proto-oncogene)
- MDM4 (MDM4 regulator of p53)
- MFRP (membrane frizzled-related protein)
- MSH2 (mutS homolog 2)
- MTTP (microsomal triglyceride transfer protein)
- NDUFS3 (NADH:ubiquinone oxidoreductase core subunit S3)
- NF1 (neurofibromin 1)
- NLRP12 (NLR family pyrin domain containing 12)
- NPPB (natriuretic peptide B)
- NPY (neuropeptide Y)
- NR3C1 (nuclear receptor subfamily 3 group C member 1)
- NR5A1 (nuclear receptor subfamily 5 group A member 1)
- NRG1 (neuregulin 1)
- OFD1 (OFD1 centriole and centriolar satellite protein)
- OXT (oxytocin/neurophysin I prepropeptide)
- OXTR (oxytocin receptor)
- P2RY12 (purinergic receptor P2Y12)
- P4HB (prolyl 4-hydroxylase subunit beta)
- PAX6 (paired box 6)
- PER1 (period circadian regulator 1)
- PGM1 (phosphoglucomutase 1)
- PKN2 (protein kinase N2)
- PON1 (paraoxonase 1)
- POU5F1 (POU class 5 homeobox 1)
- PPARA (peroxisome proliferator activated receptor alpha)
- PRKDC (protein kinase, DNA-activated, catalytic subunit)
- PTEN (phosphatase and tensin homolog)
- RAD52 (RAD52 DNA repair protein)
- RB1 (RB transcriptional corepressor 1)
- RBX1 (ring-box 1)
- RHOA (ras homolog family member A)
- RNH1 (ribonuclease/angiogenin inhibitor 1)
- RYR1 (ryanodine receptor 1)
- SALL1 (spalt like transcription factor 1)
- SCN4A (sodium voltage-gated channel alpha subunit 4)
- SCN4B (sodium voltage-gated channel beta subunit 4)
- SCN5A (sodium voltage-gated channel alpha subunit 5)
- SCN9A (sodium voltage-gated channel alpha subunit 9)
- SENP3 (SUMO specific peptidase 3)
- SERPING1 (serpin family G member 1)
- SLC6A4 (solute carrier family 6 member 4)
- SOCS3 (suppressor of cytokine signaling 3)
- SOD1 (superoxide dismutase 1)
- STIM1 (stromal interaction molecule 1)
- STT3B (STT3 oligosaccharyltransferase complex catalytic subunit B)
- TMEM43 (transmembrane protein 43)
- TNF (tumor necrosis factor)
- TP53 (tumor protein p53)
- UGT1A1 (UDP glucuronosyltransferase family 1 member A1)
- VKORC1 (vitamin K epoxide reductase complex subunit 1)
- WAS (WASP actin nucleation promoting factor)
- XCL1 (X-C motif chemokine ligand 1)
- XPO1 (exportin 1)
